# distal portion of axoneme

Organism: Drosophila melanogaster
Source: Gene Ontology annotations
Aspect: cellular component
Evidence codes: IDA direct assay

The portion of the axoneme that is close to the tip of the cilium.

Genes annotated directly (1):
- Cby (Chibby): located in, IDA (exists during sperm axoneme assembly) PMID:22508513

Identifier: GO:0120135
Synonyms: distal part of axoneme
Parent terms: is a cellular anatomical structure; part of axoneme
